# zymogen granule

Organism: Sus scrofa
Source: Gene Ontology annotations
Aspect: cellular component
Evidence codes: IEA electronic annotation; ISS sequence or structural similarity

A membrane-bounded, cytoplasmic secretory granule found in enzyme-secreting cells and visible by light microscopy. Contain zymogen, an inactive enzyme precursor, often of a digestive enzyme.

Genes annotated directly (2):
- DNASE1 (deoxyribonuclease 1): located in, IEA; ISS
- RAB3D (RAB3D, member RAS oncogene family): located in, IEA

Further genes annotated to more specific terms (9):
ANXA4 DMBT1 PNLIPRP2 SCAMP1 SLC30A2 STXBP2 SYCN TMED10 VAMP8

Identifier: GO:0042588
Parent terms: is a secretory granule
Child terms with annotated genes: zymogen granule membrane (9)
